Infantile scoliosis
Homo sapiens, Enrichr library Rare Diseases GeneRIF ARCHS4 Predictions

Set type: genes associated with a disease
Resource: https://www.ncbi.nlm.nih.gov/gene/about-generif

Genes (200):
EP400, AFDN, RNF157, NACAD, RALGDS, ZNF704, ARHGAP33, ARHGAP35, MAPK8IP3, BRSK2, ARHGEF11, NPIPB4, SKI, NRXN2, PCBP4, APBA2, ADGRL1, CACNG7, DOCK3, STARD9, SGSM2, PHF2, RPTOR, KIF21B, APC2,
DNAJB2, PRR12, RGMA, GPC2, GAS7, BRSK1, EXTL3, CASTOR3P, TECPR2, WNK1, CNTN2, MAP4K4, SYT11, ATP9A, FAM131B, DPYSL3, ADCY2, KCNA2, FNDC5, WDFY3, SLC22A17, CTNND2, KNDC1, GNAO1, CDC42BPB,
RERE, NCAM1, ELAVL3, SIN3B, LLGL1, SPTAN1, PBX2, NISCH, PTPRS, AKAP6, ITPKB, RBM33, PHLDB1, NUMA1, LSAMP, GPRC5B, PI4KA, ATXN3, MTURN, DCLK1, ASIC1, SRRM2, UBN2, THRA, ADAMTSL3,
ATXN7L3, SCD5, KIAA1328, MGAT3, DYNC1H1, UNC80, TAOK1, MGRN1, DAAM2, HERC1, DLG4, KMT2A, PSD3, B3GAT1, ARHGAP21, CELSR3, PACS2, NLGN2, MAP2, PTPRD, PAFAH1B1, STMN3, TMEM121B, RP11-124L9.2, CIC,
LRIG1, KDM4B, RIMS3, MTCL2, MEGF8, B4GALNT4, KIF3C, CADM4, GABBR1, RP5-1187M17.10, RGS22, RP11-848G14.5, SYNGAP1, ZC3H7B, NFASC, SECISBP2L, FMNL2, CABIN1, ARID1A, DTX3, MAPK8IP1, KIF1B, TTLL7, C14orf132, MICAL3,
GDI1, PRRC2B, ITSN1, ATN1, ADGRL3, PEX5L, RCOR2, CHD4, NCOA1, NEO1, ZNF609, SMARCC2, MAP6, FAM157A, SPTBN1, SUGP2, EP300, SORT1, CDKL5, TNRC6C, WNK2, CREBBP, SLC35E2B, PDZD4, ARNT2,
WDTC1, BSN, PKD1, PLEKHB1, GRIK5, MVB12B, DDX17, RP11-206L10.2, TTC3, FAM168A, PLCG1, SPTBN2, SBF1, HIPK2, TTBK1, MACF1, INKA2, LRRC4B, YLPM1, SBK1, ADD1, ABCA3, KIF1A, KLC1, RAPGEF5,
CCDC136, ATCAY, IQSEC1, DYNLL2, ATP8A1, ZFYVE9, ANK2, IGLON5, SEPTIN3, PLEKHH1, HECTD4, MCF2L, PHF21B, NPIPA1, KIF5C, AGAP1, ARVCF, CFAP54, SRCAP, APLP1, HIP1, SCRT1, ZNF445, MPRIP, PRR36
